# chromosomal part

Organism: Homo sapiens
Source: Harmonizome dataset COMPARTMENTS Curated Protein Localization Evidence Scores
Set type: cellular component
Association: protein-cellular component associations by integrating evidence from manual literature curation
Measurement: association by literature curation

Any constituent part of a chromosome, a structure composed of a very long molecule of DNA and associated proteins (e.g. histones) that carries hereditary information. (Gene Ontology, GO_0044427)

Genes (647):
POLA1, H4C15, ZC3H8, NCAPH, NCAPG, BCAS3, RFC3, MTBP, RCC1, NUF2, H4C14, SMARCAL1, TERF2IP, WDR82, ELL, RAD21, ZNF207, PAFAH1B1, CHAMP1, H1-0, RCC2, NUP133, PPP1R12A, SS18L1, UCHL5,
POLE, PSEN2, PSEN1, STAG2, STAG1, MIS12, ERCC6L, SLX1A, SUV39H2, SUV39H1, PARPBP, TNKS, POT1, TERT, SKIC3, MCRS1, STN1, PARP3, BRD8, RPA2, PPP2R5C, PPP2R5A, SLX4, H2AX, MACROH2A1,
DNMT3A, NUP85, RPA3, RPA1, RPA4, SEH1L, DYNC1LI1, MAU2, CSNK1A1, LRWD1, TFPT, CENPS, H2AB1, ZRANB3, DFFA, ESCO1, NUP43, NTRK1, HLCS, STRA13, INCENP, SMARCAD1, MMS22L, TMPO, MECP2,
ZWINT, DFFB, NEK2, AURKB, AURKC, NSMCE2, NSMCE1, TRRAP, SYCP2, ESR1, H2BC11, ACTR5, PELP1, SINHCAF, RUVBL1, RUVBL2, H2BC13, KIF2C, H2BC4, ACTR8, H2BC14, RNF8, H2BC10, H2BC9, ITGB3BP,
DAXX, H2BC17, UBE2B, H2BC15, H2BC21, H2BC3, YY1, KNSTRN, MAD1L1, SGO1, SGO2, BUB1B, ATF2, H4C16, ZWILCH, PMF1, UBE2A, BIRC5, H2BC8, PLK1, PCGF2, H2BC7, SMC1A, SMC1B, H1-9P,
H2BC6, KAT5, PSIP1, HMGA2, TPR, CDKN2B, POLE4, CENPO, CENPN, CENPM, CENPK, CENPI, POLE2, SMC4, MCM2, CLASP2, CLASP1, XPO1, NFRKB, RNF168, RNF169, APLF, EP400, CENPH, CENPF,
SIRT6, SIRT7, RAD50, SIRT1, MRE11, VCP, RBMX, TERF2, STAG3, SPAG5, DCLRE1B, CENPE, CENPW, CENPV, CENPU, CENPT, APTX, HMGA1, SWI5, TERF1, APC, BUB3, H2AB3, SPDL1, BUB1,
ESCO2, SFR1, CTCF, ANP32E, CTC1, INO80, PPP1CC, PINX1, DDX11, RFC2, TOX4, NCAPD2, NBN, MAD2L1P1, PHF1, ATRX, CHRAC1, ORC4, ERCC4, ERCC1, CBX1, ORC5, CBX3, ORC2, ORC3,
PDS5B, CBX7, CBX8, KLHDC3, PDS5A, RFC1, RFC4, RFC5, ORC1, MORF4, NCAPD3, DCTN1, KAT6B, DCTN2, BLM, RRP8, TONSL, DYNLT3, NDE1, L3MBTL1, HJURP, POGZ, ACTL6A, HDAC2, SKIC8,
NSMCE3, FOXC1, RIF1, TEP1, CCND2, KNTC1, WAPL, NSMCE4A, DYNLL1, MAD2L1, SMC3, SMC2, NUP37, SMC5, H1-3, NOAZFP, CDCA8, SMC6, H1-1, SPC25, FAM111A, SPC24, H1-5, NDC80, DSN1,
KNL1, SLF2, DSCC1, SIN3A, UHRF1, CNOT12, NDEL1, MEN1, ZMIZ2, SALL1, RNF40, ING2, ING3, CCAR2, ICE2, DYNC1I1, PCNA, RAD18, RAD51D, RBMXL1, USP3, INO80E, INO80B, INO80C, NSL1,
POLE3, OIP5, NPM2, CLIP1, PHF12, FLNA, DAPK3, TP53BP1, RAD51B, RAD51C, ICE1, H4C3, H4C13, NUP107, XRCC2, H4C8, H4C9, H4C11, XRCC3, H4C12, H4C4, H4C5, H4C6, ORC6, POLD3,
H4C1, H4C2, H2AB2, AHCTF1, CDKN2A, CENPA, SKA1, PPP2R1A, SKA3, TNP1, SKA2, CENPB, MPHOSPH8, RNF20, DDX11L8, CENPC, ZW10, CDK4, MIS18BP1, SIRT2, SPI1, ARID1A, SUDS3, HAT1, FKBP6,
SUGT1, LDB1, CREBBP, SUMO3, H2BC1, NEDD4, HTRA2, IRF1, TBP, DPF2, HELLS, BAZ2A, NR1H3, AR, P3H4, NR1H4, NPM1, PARK7, RBBP4, MBD2, MBD3, MBD6, MBD5, MAF, TINF2,
FOXD3, SMARCA2, SMARCA4, CTR9, ASF1B, ASF1A, MCM7, NCOR1, PAX6, PML, NSMF, MCM3, GATA3, TIMELESS, KDM4C, SFPQ, PPP1R10, JUND, MUC1, SOX18, SMARCD2, SMARCD3, TCF7L2, CCNB1, CHEK1,
JUNB, TAL1, PADI2, NFATC1, HDAC1, PHOX2A, RB1, WBP2, SMAD2, SMAD3, RAD21L1, RFX3, H2AC25, PURA, UHRF2, PTGES3, ANKRD2, KLF4, PIF1, HIRA, ARRB1, MYCN, KLF1, EXOSC10, CHAF1B,
CHAF1A, GATAD2B, RARA, PURB, TEX14, H2AZ1, AFF4, NUFIP1, ACD, SMARCC1, NCOA1, EXOSC5, HAND2, EXOSC4, SMARCE1, TP63, SMARCC2, FOXH1, H1-7, JUN, CDCA5, ZSCAN4, ACTB, H1-4, H3-5,
IPO4, H1-2, H3-3B, H3-3A, KASH5, EXOSC3, TCF12, MAGED1, NASP, SMAD4, CREB1, CHD4, CBX5, CSNK2A1, TERB1, STAT1, HNRNPK, MACROH2A2, PINK1, SYCE3, KIF22, TIPIN, KDM1A, HNRNPC, UBE2I,
NACC2, REPIN1, RXRA, HIC1, NR1D1, SMARCB1, KMT5C, SNAI2, HMGN1, TP53, ASXL1, XRCC5, TCF3, XRCC6, EZH2, CHD5, GABPA, MTA2, PHOX2B, UPF1, TBXT, DCTN6, DCTN5, H2AJ, DCTN3,
H2BW1, MLH1, DLX5, PRM2, TNKS2, H2AZ2, CITED2, RUNX3, H2AC20, SCRT2, RUNX2, PRM1, H2AC21, CENPP, MSH5, PLCB1, H3C14, TNP2, NEXMIF, MYOD1, RANGAP1, H4C7, PPP2CA, POLD1, TELO2,
PPP2CB, PRM3, MLH3, SYCE2, MSH4, MIS18A, H3-4, H2AC17, H2AC16, H2AC13, H2AC12, H2AC15, H2AC8, H2AC7, H2AC11, H2AC1, H2AC6, SMG6, H3C13, H2BC5, KIF2B, NUDCD2, H2BC18, H2BC12, SYCE1,
H3C15, H2BC26, DHX36, CENPQ, CENPL, MIXL1, MEF2A, H2AC4, NGDN, H3C6, H2AC14, TOP1, H3C1, H3C2, H2AC19, SEPTIN7, H3C3, SEPTIN6, SEPTIN2, H3C8, H3C7, H2AC18, H2BW2, H3C4, BOD1,
TP73, H3C10, H3C12, POLA2, H3C11, SATB1, SYCE1L, NFE2L2, RAD9B, RAD9A, PBRM1, KAT6A, CAPN2, CBX6, RING1, CALCOCO1, KDM2A, TTC21B, TEX11, TEX12, HUS1, ALKBH1, SNW1, HSPA2, EED,
THRB, POU4F1, MSH6, RAN, ASXL2, SHPRH, H1-6, POLR3GL, UBR2, DMAP1, SUZ12, ZFP57, SCMH1, H1-10, PUS1, SNORA29, MAEL, RNF212, SUN2, BAZ1B, H1-8, MYBL2, MED1, PRDX1, MKI67,
HMGN2, HMGN3, HMGN4, HMGN5, RNF2, RRP1B, RAD51, IKZF1, KAT8, KMT5B, HP1BP3, SETD3, KAT2B, SRF, TRIM24, TRIM28, CCNB1IP1, SALL4, EME1, RCOR2, CDK2, SETDB1, DMC1, SPO11, DNMT1,
POLR3D, POLR3G, POLD2, ID2, CBX2, SMARCA1, CEBPB, LIG3, SYCP1, WDHD1, DNMT3B, DNMT3L, PHC2, PHC1, REC8, STAT6, MBD4, MBD1, BRD4, IRF4, RARG, HUS1B
